# PMC3470785-NIHMS377161-supplement-12.pdf-522-STAT3 STAT3

Organism: Homo sapiens
Source: Enrichr library Rummagene transcription factors
Set type: gene sets mined from supplementary tables of open-access papers
Resource: https://rummagene.com/

Genes (29):
- ACBD6 (acyl-CoA binding domain containing 6)
- ATOSA (atos homolog A)
- CC2D1B (coiled-coil and C2 domain containing 1B)
- COL27A1 (collagen type XXVII alpha 1 chain)
- ETNK1 (ethanolamine kinase 1)
- FAAP100 (FA core complex associated protein 100)
- FAM217B (family with sequence similarity 217 member B)
- HAUS1 (HAUS augmin like complex subunit 1)
- IVD (isovaleryl-CoA dehydrogenase)
- KIRREL1 (kirre like nephrin family adhesion molecule 1)
- KNSTRN (kinetochore localized astrin (SPAG5) binding protein)
- MFSD2A (MFSD2 lysolipid transporter A, lysophospholipid)
- MFSD6 (major facilitator superfamily domain containing 6)
- MRPL21 (mitochondrial ribosomal protein L21)
- MYO5B (myosin VB)
- PHF5A (PHD finger protein 5A)
- PILRB (paired immunoglobin like type 2 receptor beta)
- PNKD (PNKD metallo-beta-lactamase domain containing)
- PNPT1 (polyribonucleotide nucleotidyltransferase 1)
- RBM27 (RNA binding motif protein 27)
- RBMX (RNA binding motif protein X-linked)
- SLC25A29 (solute carrier family 25 member 29)
- SLC39A10 (solute carrier family 39 member 10)
- TANC1 (tetratricopeptide repeat, ankyrin repeat and coiled-coil containing 1)
- TMX3 (thioredoxin related transmembrane protein 3)
- TRAPPC1 (trafficking protein particle complex subunit 1)
- VCF1 (VCP nuclear cofactor family member 1)
- ZNF317 (zinc finger protein 317)
- ZNF511 (zinc finger protein 511)

Study: PMC3470785
